PD085248
Homo sapiens, Probes & Drugs

Targets (4):
- DHFR (dihydrofolate reductase): biochemical pActivity 10.0
- HT1: biochemical pActivity 5.87
- LMGT2: biochemical pActivity 5.86
- SLC2A1 (solute carrier family 2 member 1): biochemical pActivity 5.7
